Organism: Xenopus laevis
Source: Alliance of Genome Resources disease annotations
Evidence codes: IEA electronic annotation

Associated genes (5):
- crb1.L (crumbs 1, cell polarity complex component L homeolog): implicated via orthology, IEA based on CRB1 (Hsa)
- pde6c.L (phosphodiesterase 6C L homeolog): implicated via orthology, IEA based on PDE6C (Hsa)
- pde6c.S (phosphodiesterase 6C S homeolog): implicated via orthology, IEA based on PDE6C (Hsa)
- rims2.L (regulating synaptic membrane exocytosis 2 L homeolog): implicated via orthology, IEA based on RIMS2 (Hsa)
- rims2.S (regulating synaptic membrane exocytosis 2 S homeolog): implicated via orthology, IEA based on RIMS2 (Hsa)

Further genes annotated to more specific terms (34):
pitpnm3.S abca4.L cnnm4.S unc119.L prom1.L cfap418.L rab28.L rax2.L rlbp1.L cdhr1.S guca1a.L adam9.L rpgr.S cnnm4.L rlbp1.S rab28.S guca1al.S cacna1f.L crx.L poc1b.L rpgrip1.S crx.S cdhr1.L guca1al.L rax2.S
sema4a.S gucy2d.L guca1a.S adam9.S gucy2d.S ttll5.L pitpnm3.L sema4a.L rpgrip1.L

Disease: cone-rod dystrophy
A retinal degeneration that characterized by progressive deterioration of the cone and rod photoreceptor cells.
Identifier: DOID:0050572
Synonyms: cone-rod degeneration; cone rod degenerations; cone-rod dystrophies; cone-rod retinal dystrophies; cone rod retinal dystrophy; CORD
Parent terms: is a monogenic disease; is a fundus dystrophy; is a Hereditary Eye Diseases
Child terms with annotated genes: cone-rod dystrophy 14 (4); cone-rod dystrophy 24 (1); cone-rod dystrophy 2 (2); X-linked cone-rod dystrophy 3 (1); X-linked cone-rod dystrophy 1 (1); cone-rod dystrophy 5 (2); cone-rod dystrophy 6 (2); cone-rod dystrophy 3 (1); Newfoundland cone-rod dystrophy (2); cone-rod dystrophy 13 (2); cone-rod dystrophy 10 (2); cone-rod dystrophy 11 (2); cone-rod dystrophy 12 (1); cone-rod dystrophy 9 (2); cone-rod dystrophy 15 (2); cone-rod dystrophy 16 (1); cone-rod dystrophy 18 (2); cone-rod dystrophy 19 (1); cone-rod dystrophy 20 (1); Jalili syndrome (2)
